Organism: Caenorhabditis elegans
Source: Gene Ontology annotations
Aspect: molecular function
Evidence codes: IBA biological aspect of ancestor; ISS sequence or structural similarity

Genes annotated directly (2):
- hst-3.2 (Sulfotransferase domain-containing protein): enables, IBA; ISS PMID:19920077
- hst-3.1 (Sulfotransferase domain-containing protein): enables, IBA; ISS PMID:19920077

GO term: [heparan sulfate]-glucosamine 3-sulfotransferase activity
Catalysis of the reaction: alpha-D-glucosaminyl-[heparan sulfate](n) + 3'-phosphoadenylyl sulfate = 3-sulfo-alpha-D-glucosaminyl-[heparan sulfate](n) + adenosine 3',5'-bisphosphate + H+.
Identifier: GO:0008467
Parent terms: is a heparan sulfate sulfotransferase activity
